# histamine secretion by mast cell (GO:0002553)

Organism: Homo sapiens
Source: miEAA, GO Annotations indirect mature

microRNAs (31):
hsa-let-7b-5p, hsa-miR-124-3p, hsa-miR-1321, hsa-miR-219b-3p, hsa-miR-25-5p, hsa-miR-302f, hsa-miR-34a-5p, hsa-miR-3612, hsa-miR-3664-3p, hsa-miR-3714, hsa-miR-4270, hsa-miR-4433a-3p, hsa-miR-4441, hsa-miR-4695-5p, hsa-miR-4708-3p, hsa-miR-4722-5p, hsa-miR-4739, hsa-miR-4756-5p, hsa-miR-4768-3p, hsa-miR-510-5p, hsa-miR-512-5p, hsa-miR-650, hsa-miR-658, hsa-miR-6753-5p, hsa-miR-6754-5p,
hsa-miR-6808-5p, hsa-miR-6809-5p, hsa-miR-6893-5p, hsa-miR-7113-5p, hsa-miR-940, hsa-miR-98-5p
